molybdopterin cofactor biosynthetic process
Gallus gallus, Gene Ontology annotations

The chemical reactions and pathways resulting in the formation of the molybdopterin cofactor (Moco), essential for the catalytic activity of some enzymes, e.g. sulfite oxidase, xanthine dehydrogenase, and aldehyde oxidase. The cofactor consists of a mononuclear molybdenum (Mo-molybdopterin) or tungsten ion (W-molybdopterin) coordinated by one or two molybdopterin ligands.

Identifier: GO:0032324
Synonyms: molybdopterin cofactor anabolism; molybdopterin cofactor synthesis
Parent terms: is a molybdopterin cofactor metabolic process; is a organophosphate biosynthetic process
Child terms with annotated genes: Mo-molybdopterin cofactor biosynthetic process (5)
Aspect: biological process
Evidence codes: IEA electronic annotation

Genes annotated directly (3):
- MOCS2 (molybdenum cofactor synthesis 2): involved in, IEA
- GPHN (gephyrin): involved in, IEA
- MOCS1 (molybdenum cofactor synthesis 1): involved in, IEA

Further genes annotated to more specific terms (2):
MOCOS, MOCS3
